# leukocyte aggregation

Organism: Gallus gallus
Source: Gene Ontology annotations
Aspect: biological process
Evidence codes: IEA electronic annotation

The adhesion of one leukocyte to one or more other leukocytes via adhesion molecules.

Genes annotated directly (1):
- SEMA4D (semaphorin 4D): involved in, IEA

Further genes annotated to more specific terms (3):
BMP7, JAM2, MSN

Identifier: GO:0070486
Synonyms: immune cell aggregation; leucocyte aggregation; white blood cell aggregation; white corpuscle aggregation
Parent terms: is a leukocyte cell-cell adhesion
Child terms with annotated genes: monocyte aggregation (1); lymphocyte aggregation (2)
